Meier-Gorlin syndrome 4
Homo sapiens, Alliance of Genome Resources disease annotations

A Meier-Gorlin syndrome that has material basis in homozygous or compound heterozygous mutation in the CDT1 gene on chromosome 16q24.

Identifier: DOID:0080515
Synonyms: CDT1-RELATED CONDITION; MGORS4
Parent terms: is a autosomal recessive disease; is a Meier-Gorlin syndrome
Evidence codes: IAGP association of genotype and phenotype

Associated genes (1):
- CDT1 (chromatin licensing and DNA replication factor 1): implicated, IAGP
